# HTR2C

Organism: Homo sapiens
Source: Enrichr library BioPlex 2017
Set type: proteins that physically interact with the named protein or belong to its complex
Resource: http://bioplex.hms.harvard.edu/

Genes (83):
- C6orf47 (chromosome 6 open reading frame 47)
- GOLGA5 (golgin A5)
- ASPH (aspartate beta-hydroxylase)
- RINT1 (RAD50 interactor 1)
- TNPO3 (transportin 3)
- HMOX2 (heme oxygenase 2)
- SLC35F1 (solute carrier family 35 member F1)
- ITPA (inosine triphosphatase)
- CERS5 (ceramide synthase 5)
- ARL10 (ARF like GTPase 10)
- SLC35G2 (solute carrier family 35 member G2)
- GLMN (glomulin)
- RTN4 (reticulon 4)
- GPRC5C (G protein-coupled receptor class C group 5 member C)
- ATP5PB (ATP synthase peripheral stalk-membrane subunit b)
- KLRG2 (killer cell lectin like receptor G2)
- IPO7 (importin 7)
- SLC19A2 (solute carrier family 19 member 2)
- LPCAT3 (lysophosphatidylcholine acyltransferase 3)
- PDXDC1 (pyridoxal dependent decarboxylase domain containing 1)
- MT-ATP8 (mitochondrially encoded ATP synthase 8)
- MIMS2 (mitochondrial inner membrane structural 2)
- SYNGR2 (synaptogyrin 2)
- SERINC1 (serine incorporator 1)
- KNTC1 (kinetochore associated 1)
- CERS6 (ceramide synthase 6)
- TMEM147 (transmembrane protein 147)
- ALG10 (ALG10 alpha-1,2-glucosyltransferase)
- TM9SF3 (transmembrane 9 superfamily member 3)
- CERS2 (ceramide synthase 2)
- TAPBP (TAP binding protein)
- FADS1 (fatty acid desaturase 1)
- CIP2A (cellular inhibitor of PP2A)
- PTRH2 (peptidyl-tRNA hydrolase 2)
- HEATR3 (HEAT repeat containing 3)
- TMPPE (transmembrane protein with metallophosphoesterase domain)
- EFR3A (EFR3 homolog A)
- IPO9 (importin 9)
- RETREG3 (reticulophagy regulator family member 3)
- NT5C3A (5'-nucleotidase, cytosolic IIIA)
- ACP2 (acid phosphatase 2, lysosomal)
- SEC63 (SEC63 protein translocation regulator)
- CAND1 (cullin associated and neddylation dissociated 1)
- IPO11 (importin 11)
- SFXN5 (sideroflexin 5)
- FAM241B (family with sequence similarity 241 member B)
- ACTA2 (actin alpha 2, smooth muscle)
- EIF2B3 (eukaryotic translation initiation factor 2B subunit gamma)
- BTAF1 (B-TFIID TATA-box binding protein associated factor 1)
- TNPO2 (transportin 2)
- NCAPD2 (non-SMC condensin I complex subunit D2)
- C19orf25 (chromosome 19 open reading frame 25)
- GPHRA (golgi pH regulator A)
- FITM2 (fat storage inducing transmembrane protein 2)
- XPO7 (exportin 7)
- DPY19L4 (dpy-19 like 4)
- SLC39A1 (solute carrier family 39 member 1)
- LMBRD2 (LMBR1 domain containing 2)
- ATP2B2 (ATPase plasma membrane Ca2+ transporting 2)
- TBC1D15 (TBC1 domain family member 15)
- RMND1 (required for meiotic nuclear division 1 homolog)
- MRS2 (magnesium transporter MRS2)
- GNB2 (G protein subunit beta 2)
- CAND2 (cullin associated and neddylation dissociated 2 (putative))
- LGALS3 (galectin 3)
- ALG8 (ALG8 alpha-1,3-glucosyltransferase)
- LRRC8A (leucine rich repeat containing 8 VRAC subunit A)
- ANGEL1 (angel homolog 1)
- ITPRIPL1 (ITPRIP like 1)
- NCAPG (non-SMC condensin I complex subunit G)
- PDS5B (PDS5 cohesin associated factor B)
- ECPAS (Ecm29 proteasome adaptor and scaffold)
- RETREG2 (reticulophagy regulator family member 2)
- EXTL3 (exostosin like glycosyltransferase 3)
- MTX1 (metaxin 1)
- UBE2Q1 (ubiquitin conjugating enzyme E2 Q1)
- MBOAT7 (membrane bound acylglycerophosphatidylinositol O-acyltransferase MBOAT7)
- SLC35F2 (solute carrier family 35 member F2)
- CAV1 (caveolin 1)
- ATP5F1B (ATP synthase F1 subunit beta)
- GPR50 (G protein-coupled receptor 50)
- RBM14-RBM4 (RBM14-RBM4 readthrough)
- TVP23C (trans-golgi network vesicle protein 23 homolog C)
